# Complex congenital heart disease

Organism: Homo sapiens
Source: DisGeNET, all sources
Class: Disease or Syndrome

Score below 0.1, mostly text-mined (7):
NKX2-5, GATA6, ISL1, SMAD2, MTHFR, DNAAF1, ANKS3

UMLS: C0744669
